Organism: Homo sapiens
Source: Probes & Drugs

Targets (229):
- AAK1: biochemical pActivity 7.2
- ABCB1 (ATP binding cassette subfamily B member 1): cellular pActivity 6.56
- ABL1: biochemical pActivity 7.18
- ABL2: biochemical pActivity 5.7
- ACVR1: biochemical pActivity 6.04
- ACVR1B: biochemical pActivity 5.31
- ACVRL1: biochemical pActivity 5.38
- ADORA2A: biochemical pActivity 4.68
- ADRA2B: biochemical pActivity 4.96
- ALK: biochemical pActivity 7.51
- AURKB: biochemical pActivity 6.2
- AURKC: biochemical pActivity 6.72
- AXL: biochemical pActivity 7.34
- BCR: biochemical pActivity 6.52
- BLK: biochemical pActivity 6.42
- BMP2K: biochemical pActivity 7.12
- BMPR2: biochemical pActivity 7.25
- BTK: biochemical pActivity 5.98
- CAMK1: biochemical pActivity 5.23
- CAMK1D (calcium/calmodulin dependent protein kinase ID): biochemical pActivity 5.66
- CAMK1G: biochemical pActivity 6.58
- CAMK2A: biochemical pActivity 5.44
- CAMK4: biochemical pActivity 5.43
- CAMKK1: biochemical pActivity 6.2
- CAMKK2 (calcium/calmodulin dependent protein kinase kinase 2): biochemical pActivity 6.04
- CDK14: biochemical pActivity 6.33
- CDK16: biochemical pActivity 7.68
- CDK17 (cyclin dependent kinase 17): biochemical pActivity 7.03
- CDK18: biochemical pActivity 6.29
- CDK2: biochemical pActivity 5.85
- CDK3: biochemical pActivity 6.84
- CDK4 (cyclin dependent kinase 4): biochemical pActivity 6.47
- CDK7 (cyclin dependent kinase 7): biochemical pActivity 6.52
- CDKL2 (cyclin dependent kinase like 2): biochemical pActivity 5.89
- CDPK1: biochemical pActivity 5.92
- CHEK1: biochemical pActivity 5.94
- CHUK: biochemical pActivity 5.35
- CILK1: biochemical pActivity 5.77
- CLK1: biochemical pActivity 8.06
- CLK2: biochemical pActivity 6.12
- CLK4 (CDC like kinase 4): biochemical pActivity 7.75
- CSF1R: biochemical pActivity 7.32
- CSNK1D: biochemical pActivity 5.89
- CSNK1E: biochemical pActivity 6.64
- CSNK2A1: biochemical pActivity 5.12
- CSNK2A2: biochemical pActivity 6.05
- DAPK2: biochemical pActivity 5.5
- DAPK3: biochemical pActivity 5.68
- DCLK1: biochemical pActivity 6.27
- DCLK3: biochemical pActivity 6.11
- DDR1: biochemical pActivity 7.81
- DDR2: biochemical pActivity 7.59
- DYRK1B: biochemical pActivity 5.8
- EIF2AK4: biochemical pActivity 5.7
- EPHA1: biochemical pActivity 5.92
- EPHA2: biochemical pActivity 5.54
- EPHA3: biochemical pActivity 5.07
- EPHA6: biochemical pActivity 6.03
- EPHB1: biochemical pActivity 6.26
- EPHB4: biochemical pActivity 5.96
- EPHB6: biochemical pActivity 6.85
- ERN1: biochemical pActivity 5.7
- FER (FER tyrosine kinase): biochemical pActivity 6.23
- FES: biochemical pActivity 5.92
- FGFR1: inhibitor; biochemical pActivity 7.16
- FGFR2: inhibitor; biochemical pActivity 7.43
- FGFR3: inhibitor; biochemical pActivity 6.97
- FGFR4: inhibitor; biochemical pActivity 6.21
- FGR: biochemical pActivity 6.52
- FLT1: inhibitor; biochemical pActivity 7.51
- FLT3: inhibitor; biochemical pActivity 8.41
- FLT4: inhibitor; biochemical pActivity 7.89
- FRK: biochemical pActivity 5.57
- FYN: biochemical pActivity 5.99
- GRK1 (G protein-coupled receptor kinase 1): biochemical pActivity 6.0
- GRK4: biochemical pActivity 7.77
- GRK7: biochemical pActivity 5.92
- GSK3A: biochemical pActivity 6.37
- GSK3B: biochemical pActivity 7.08
- HCK: biochemical pActivity 5.55
- HIPK1: biochemical pActivity 5.89
- HIPK2: biochemical pActivity 6.1
- HIPK3: biochemical pActivity 6.07
- HIPK4: biochemical pActivity 5.92
- HTR2C: biochemical pActivity 4.6
- IGF1R (insulin like growth factor 1 receptor): biochemical pActivity 7.21
- IKBKE: biochemical pActivity 6.76
- INSR: biochemical pActivity 7.62
- INSRR: biochemical pActivity 7.68
- IRAK1: biochemical pActivity 6.92
- IRAK3: biochemical pActivity 5.28
- IRAK4: biochemical pActivity 6.09
- ITK: biochemical pActivity 6.68
- JAK1: biochemical pActivity 6.96
- JAK2 (Janus kinase 2): biochemical pActivity 7.42
- JAK3: biochemical pActivity 8.09
- KCNH2: biochemical pActivity 6.82
- KDR (kinase insert domain receptor): inhibitor; biochemical pActivity 7.68; cellular pActivity 7.99
- KIT: biochemical pActivity 7.87
- LATS1: inhibitor; biochemical pActivity 4.97
- LATS2: biochemical pActivity 6.42
- LCK (LCK proto-oncogene, Src family tyrosine kinase): inhibitor; biochemical pActivity 7.8
- LRRK2: biochemical pActivity 7.38
- LTK: biochemical pActivity 6.82
- LYN: inhibitor; biochemical pActivity 6.71
- MAP2K1: biochemical pActivity 8.0
- MAP2K2 (mitogen-activated protein kinase kinase 2): biochemical pActivity 7.38
- MAP2K3: biochemical pActivity 5.68
- MAP2K4: biochemical pActivity 5.43
- MAP2K5: biochemical pActivity 7.74
- MAP3K10: biochemical pActivity 5.64
- MAP3K11: biochemical pActivity 6.16
- MAP3K12: biochemical pActivity 6.85
- MAP3K13: biochemical pActivity 6.85
- MAP3K15: biochemical pActivity 5.85
- MAP3K19: biochemical pActivity 8.28
- MAP3K2: biochemical pActivity 6.92
- MAP3K3 (mitogen-activated protein kinase kinase kinase 3): biochemical pActivity 6.37
- MAP3K7: biochemical pActivity 8.39
- MAP3K9: biochemical pActivity 6.66
- MAP4K1: biochemical pActivity 7.46
- MAP4K2: biochemical pActivity 6.54
- MAP4K3: biochemical pActivity 6.54
- MAP4K4: biochemical pActivity 6.34
- MAP4K5: biochemical pActivity 5.94
- MAPK10: biochemical pActivity 6.57
- MAPK7: biochemical pActivity 5.6
- MAPK8: biochemical pActivity 6.2
- MARK1: biochemical pActivity 5.85
- MARK2: biochemical pActivity 5.85
- MARK3: biochemical pActivity 6.11
- MARK4: biochemical pActivity 5.7
- MAST1 (microtubule associated serine/threonine kinase 1): biochemical pActivity 5.34
- MELK: biochemical pActivity 7.37; cellular pActivity 7.81
- MERTK: biochemical pActivity 8.07
- MET (MET proto-oncogene, receptor tyrosine kinase): biochemical pActivity 6.47
- MINK1: biochemical pActivity 6.32
- MUSK: biochemical pActivity 6.23
- MYLK: biochemical pActivity 6.54
- MYLK2: biochemical pActivity 5.4
- MYLK3: biochemical pActivity 5.97
- MYLK4: biochemical pActivity 6.36
- MYO3B: biochemical pActivity 5.57
- NTRK1: biochemical pActivity 7.24
- NTRK2: biochemical pActivity 7.72
- NTRK3: biochemical pActivity 7.5
- NUAK1: biochemical pActivity 6.8
- NUAK2: biochemical pActivity 7.68
- OXSR1: biochemical pActivity 5.89
- PAK2 (p21 (RAC1) activated kinase 2): biochemical pActivity 5.48
- PAK3: biochemical pActivity 6.68
- PAK4: biochemical pActivity 5.52
- PAK5: biochemical pActivity 5.89
- PDGFRA: inhibitor; biochemical pActivity 7.23
- PDGFRB: inhibitor; biochemical pActivity 7.19; cellular pActivity 7.07
- PDPK1 (3-phosphoinositide dependent protein kinase 1): biochemical pActivity 5.55
- PHKG1: biochemical pActivity 6.85
- PHKG2: biochemical pActivity 6.58
- PIP4K2B: biochemical pActivity 7.77
- PIP5K1A: biochemical pActivity 7.31
- PKN1: biochemical pActivity 6.13
- PKN2: biochemical pActivity 5.85
- PKNB: biochemical pActivity 8.44
- PLK4: biochemical pActivity 7.28
- PPARG: biochemical pActivity 5.32
- PRKAA1: biochemical pActivity 6.34
- PRKAA2: biochemical pActivity 7.08
- PRKCQ: biochemical pActivity 5.26
- PRKD1 (protein kinase D1): biochemical pActivity 6.0
- PRKD2 (protein kinase D2): biochemical pActivity 6.14
- PRKD3: biochemical pActivity 6.19
- PRKG1: biochemical pActivity 7.85
- PRP4K: biochemical pActivity 8.08
- PTK2: biochemical pActivity 6.68
- PTK2B (protein tyrosine kinase 2 beta): biochemical pActivity 7.09
- RET: biochemical pActivity 7.76
- RIOK1: biochemical pActivity 7.64
- RIOK3: biochemical pActivity 7.44
- RIPK1: biochemical pActivity 6.62
- RIPK4: biochemical pActivity 6.36
- ROS1: biochemical pActivity 5.43
- RPS6KA1: biochemical pActivity 6.22
- RPS6KA2: biochemical pActivity 7.24
- RPS6KA3: biochemical pActivity 7.19
- RPS6KA4: biochemical pActivity 6.21
- RPS6KA5: biochemical pActivity 6.7
- RPS6KA6: biochemical pActivity 6.64
- RPS6KB1: biochemical pActivity 6.72
- SBK1: biochemical pActivity 6.96
- SBK3: biochemical pActivity 5.7
- SCN5A: cellular pActivity 4.89
- SGK3 (serum/glucocorticoid regulated kinase family member 3): biochemical pActivity 6.0
- SIK1: biochemical pActivity 6.17
- SIK2 (salt inducible kinase 2): biochemical pActivity 6.73
- SLK: biochemical pActivity 6.36
- SRC: inhibitor; biochemical pActivity 6.81
- SRPK1: biochemical pActivity 7.43
- SRPK2: biochemical pActivity 7.44
- SRPK3: biochemical pActivity 7.92
- STK10: biochemical pActivity 6.57
- STK11: biochemical pActivity 7.75
- STK16: biochemical pActivity 7.75
- STK17A: biochemical pActivity 6.96
- STK17B: biochemical pActivity 6.17
- STK24: biochemical pActivity 6.96
- STK26: biochemical pActivity 6.44
- STK3: biochemical pActivity 6.77
- STK33: biochemical pActivity 5.96
- STK35: biochemical pActivity 6.09
- STK39: biochemical pActivity 6.28
- STK4 (serine/threonine kinase 4): biochemical pActivity 7.41
- TBK1: biochemical pActivity 6.05
- TEK (TEK receptor tyrosine kinase): biochemical pActivity 5.85
- TGFBR1: biochemical pActivity 5.56
- TIE1: biochemical pActivity 5.66
- TNIK: biochemical pActivity 6.62
- TNK1: biochemical pActivity 6.68
- TNK2: biochemical pActivity 5.8
- TSSK1B: biochemical pActivity 5.21
- TTK: biochemical pActivity 7.66
- TXK (TXK tyrosine kinase): biochemical pActivity 6.07
- TYK2: biochemical pActivity 6.86
- TYRO3: biochemical pActivity 5.31
- ULK1: biochemical pActivity 6.47
- ULK2: biochemical pActivity 6.42
- ULK3: biochemical pActivity 7.22
- WEE1: biochemical pActivity 5.54
- YES1: biochemical pActivity 6.56
- ZAP70: biochemical pActivity 5.46

Compound: NINTEDANIB
